Compound: PD182133
Species: Homo sapiens
Database: Probes & Drugs

Targets (12):
- HDA106: biochemical pActivity 6.82
- HDAC1 (histone deacetylase 1): biochemical pActivity 6.43
- HDAC10 (histone deacetylase 10): biochemical pActivity 6.43
- HDAC11 (histone deacetylase 11): biochemical pActivity 6.43
- HDAC2 (histone deacetylase 2): biochemical pActivity 6.43
- HDAC3 (histone deacetylase 3): biochemical pActivity 6.43
- HDAC4 (histone deacetylase 4): biochemical pActivity 6.43
- HDAC5 (histone deacetylase 5): biochemical pActivity 6.43
- HDAC6 (histone deacetylase 6): biochemical pActivity 6.43
- HDAC7 (histone deacetylase 7): biochemical pActivity 6.43
- HDAC8 (histone deacetylase 8): biochemical pActivity 6.43
- HDAC9 (histone deacetylase 9): biochemical pActivity 6.43
